COLCA1 (Homo sapiens): relations recorded in MSigDB transcription factor motif sets

COLCA1 has its expression controlled by CUX1; FOXJ2; FOXM1; HNF1A; LEF1; MAFG; NF1; NFE2L1; NKX2-1; NR3C1; PDX1; POU2F1; PTF1A; TCF4; ZEB1; ZNF384.